lateral element
Homo sapiens, Gene Ontology annotations

A proteinaceous core found between sister chromatids during meiotic prophase.

Identifier: GO:0000800
Synonyms: axial element
Parent terms: is a cellular anatomical structure; part of synaptonemal complex
Aspect: cellular component
Evidence codes: IBA biological aspect of ancestor; IDA direct assay; IEA electronic annotation; ISS sequence or structural similarity

Genes annotated directly (9):
- BRCA1 (BRCA1 DNA repair associated): located in, IDA PMID:9774970
- MEI4 (meiotic double-stranded break formation protein 4): is active in, IBA | located in, ISS; IEA
- BRCA2 (BRCA2 DNA repair associated): located in, IDA PMID:9774970
- BLM (BLM RecQ like helicase): located in, IDA PMID:10728666
- RAD51 (RAD51 recombinase): located in, IDA PMID:9774970; IEA
- SYCP3 (synaptonemal complex protein 3): located in, ISS
- SYCP2 (synaptonemal complex protein 2): is active in, IBA | located in, ISS; IEA
- SYCP2L (synaptonemal complex protein 2 like): is active in, IBA | located in, IEA
- KASH5 (KASH domain containing 5): is active in, IBA | located in, IEA

Genes annotated directly: located in, IEA (5):
SMC1B, RPA1, DMC1, SMC3, REC8
